microRNA set: carboxy-lyase activity
Species: Homo sapiens
Database: miEAA, miRPathDB GO Molecular function mature

microRNAs (2):
- hsa-miR-222-3p
- hsa-miR-5680
